# nucleus organization (GO:0006997)

Organism: Drosophila melanogaster
Source: FlyEnrichr library GO Biological Process 2018
Set type: genes annotated to a Gene Ontology biological process

Genes (28):
- Dd (Dullard)
- fs(1)Ya (female sterile (1) Young arrest)
- Gp210 (Glycoprotein 210 kDa)
- jar (jaguar)
- jumu (jumeau)
- klar (klarsicht)
- koi (klaroid)
- kuk (kugelkern)
- Lam (Lamin)
- LamC (Lamin C)
- LBR (Lamin B receptor)
- MAN1 (MAN1)
- Msp300 (Muscle-specific protein 300 kDa)
- Ndc1 (Nuclear division cycle 1)
- Nup133 (Nucleoporin 133kD)
- Nup153 (Nucleoporin 153kD)
- Nup205 (Nucleoporin 205kD)
- Nup44A (Nucleoporin at 44A)
- Nup54 (Nucleoporin 54kD)
- Nup93-1 (Nucleoporin 93kD-1)
- Nup93-2 (Nucleoporin 93kD-2)
- Parp1 (Poly-(ADP-ribose) polymerase 1)
- Sec13 (Secretory 13)
- Skel (Skeletor)
- sle (slender lobes)
- spag4 (sperm-associated antigen 4)
- Topors (Topoisomerase I-interacting protein)
- vito (viriato)
